Organism: Homo sapiens
Source: miEAA, GO Annotations indirect mature

microRNAs (1):
hsa-miR-26b-5p

microRNA set: nicotinate transport (GO:2001142)
